Relations of Homo sapiens SLC7A10 in MSigDB transcription factor motif sets, through Pathway Commons

SLC7A10 has its expression controlled by ELK1; GTF2A1; GTF2A2; GTF3A; ITGAL; MAZ; NRF1; SP1.